Gene set: nuclear pore complex assembly
Species: Homo sapiens
Database: Harmonizome dataset GO Biological Process Annotations 2023
Description: The aggregation, arrangement and bonding together of a set of components to form a nuclear pore complex. (Gene Ontology, GO_0051292)
Link: http://amigo.geneontology.org/amigo/term/GO_0051292
Set type: biological process
Association: gene-biological process associations from curated gene annotations
Measurement: association by literature curation

Genes (11):
NDC1 NUP93 FXR1 TMEM170A NUP153 RTN4 NUP205 AHCTF1 NUP107 NUP98 TPR
